Organism: Homo sapiens
Source: Harmonizome
Biomolecular interactions between metabolites and proteins, such as processing enzymes, curated from literature

CAT (Cinnavalininate; A phenoxazine that has formula C14H8N2O6. (Chemical Entities of Biological Interest Ontology, CHEBI_3715))
CRAT, SLC25A20 (Propionylcarnitine)
AADAT, AFMID, DDC, KMO, KYNU (Hydroxykynurenine)
PON1, PON2, PON3 (Paraoxon; An aryl dialkyl phosphate where both the alkyl groups are ethyl and the aryl group is 4-nitrophenyl. (Chemical Entities of Biological Interest Ontology, CHEBI_27827))
DPYS, DPYSL2, DPYSL3, UPB1 (Ureidopropionic acid)
ALDH1B1, ALDH2, ALDH3A2 (Chloroacetaldehyde; Acetaldehyde substituted at C-2 by chlorine. (Chemical Entities of Biological Interest Ontology, CHEBI_27871))
CYP2C9, CYP2E1, CYP3A4 (13-HETE)
EPX, LPO, MPO, PRDX6 (2-Phenylacetamide; A monocarboxylic acid amide that is acetamide substituted by a phenyl group at position 2. (Chemical Entities of Biological Interest Ontology, CHEBI_16562))
UGT1A1, UGT1A4, UGT1A6, UGT1A9, UGT2B4, UGT2B7 (Xanthan)
AKR1C4 (Tetrahydrocortisol; A glucocorticoid that has formula C21H34O5. (Chemical Entities of Biological Interest Ontology, CHEBI_28320))
ACYP1, ACYP2 (Acetylphosphate; An acyl monophosphate(2-) that has formula C2H3O5P. (Chemical Entities of Biological Interest Ontology, CHEBI_22191))
PON1, PON2, PON3 (Diethylphosphate)
CYP3A4 (Temozolomide)
GALE (dTDP-D-galactose; The D-enantiomer of dTDP-galactose. (Chemical Entities of Biological Interest Ontology, CHEBI_14086))
SC5D (Episterol; A 9xi-episterol that has formula C28H46O. (Chemical Entities of Biological Interest Ontology, CHEBI_23929))
COMT, MAOA, MAOB (3-Methoxytyramine; A methoxybenzene that has formula C9H13NO2. (Chemical Entities of Biological Interest Ontology, CHEBI_1582))
AKR1B1, AKR1B10 (L-Arabitol)
ADRB1 (Isoetharine)
UGT1A1, UGT1A4, UGT1A6, UGT1A9, UGT2B4, UGT2B7 (Glyciram)
CARNS1, CNDP1 (Anserine; A dipeptide comprising of beta-alanine and 3-methyl-L-histidine units. (Chemical Entities of Biological Interest Ontology, CHEBI_18323))
CYP11A1 (Hexanal)
CRYZ, CYP2C9, NQO1, VKORC1 (Dicumarol)
ADH5 (1-Naphthaldehyde; A naphthaldehyde with a formyl group at position 1. (Chemical Entities of Biological Interest Ontology, CHEBI_52367))
ALDH1A3, ALDH3A1, ALDH3B1, ALDH3B2 (Carboxyphosphamide; A nitrogen mustard that has formula C7H15Cl2N2O4P. (Chemical Entities of Biological Interest Ontology, CHEBI_3410))
GBA3 (Prunasin; A cyanogenic glycoside that has formula C14H17NO6. (Chemical Entities of Biological Interest Ontology, CHEBI_25150))
GBA3 (Linamarin; A beta-D-glucoside that has formula C10H17NO6. (Chemical Entities of Biological Interest Ontology, CHEBI_16441))
ALDH8A1 (Benzaldehyde)
BBOX1 (3-Dehydroxycarnitine)
GPHN (Molybdate; A divalent inorganic anion obtained by removal of both protons from molybdic acid (Chemical Entities of Biological Interest Ontology, CHEBI_36264))
GUSB (D-Urobilinogen; A biladiene that has formula C33H42N4O6. (Chemical Entities of Biological Interest Ontology, CHEBI_4260))

Collection: HMDB Metabolites of Enzymes
